GO term: arachidonate 14,15-epoxygenase activity
Species: Canis lupus familiaris
Database: Gene Ontology annotations
Description: Catalysis of an NADPH- and oxygen-dependent reaction that converts arachidonic acid to cis-14,15-epoxyeicosatrienoic acid.
Identifier: GO:0008404
Synonyms: arachidonic acid 14,15-epoxygenase activity
Parent terms: is a arachidonate epoxygenase activity
Aspect: molecular function
Evidence codes: IEA electronic annotation

Genes annotated directly (3):
- CYP1A1 (cytochrome P450 family 1 subfamily A member 1): enables, IEA
- CYP1A2 (cytochrome P450 family 1 subfamily A member 2): enables, IEA
- CYP2J2 (cytochrome P450 family 2 subfamily J member 2): enables, IEA
